Relations of Homo sapiens RPL18 in curated interaction databases, through Pathway Commons

RPL18 interacts with AAR2 (BioGRID) [PMID 28515276]; ABT1 (BioGRID) [PMID 33961781]; ACE2 (BioGRID) [PMID 36057605, 36584595]; ACTA2 (BioGRID) [PMID 22939629]; ACTB (IntAct) [PMID 15047060]; ADARB1 (BioGRID) [PMID 33961781]; AGO1 (IntAct) [PMID 17932509]; AGO2 (IntAct) [PMID 17932509]; AGR2 (BioGRID) [PMID 30575818]; ANLN (BioGRID) [PMID 31586073]; ANXA1 (IntAct) [PMID 15047060]; ANXA2 (IntAct) [PMID 15047060]; ANXA6 (IntAct) [PMID 15047060]; API5 (BioGRID) [PMID 27684187]; ARF1 (BioGRID) [PMID 35844135]; ARIH2 (BioGRID) [PMID 31253590]; ARNT (BioGRID) [PMID 27684187]; ARPC1B (BioGRID) [PMID 36380368]; ARRB2 (IntAct/BioGRID) [PMID 17620599]; ATF1 (BioGRID) [PMID 25192599]; ATG13 (BioGRID) [PMID 35271311]; ATP5F1A (IntAct/BioGRID) [PMID 15047060, 22939629]; ATP5F1B (BioGRID) [PMID 22939629]; ATXN1 (IntAct) [PMID 32814053]; AURKB (BioGRID) [PMID 31586073].
RPL18 interacts with AUTS2 (IntAct/BioGRID) [PMID 30021884]; BAG1 (BioGRID) [PMID 34428256]; BAP1 (BioGRID) [PMID 35446349]; BIRC3 (BioGRID) [PMID 30948266]; BMI1 (IntAct) [PMID 34316702]; BMP4 (BioGRID) [PMID 27684187]; BRCA1 (BioGRID) [PMID 26831064]; BRD4 (BioGRID) [PMID 31239290]; BRIX1 (IntAct/BioGRID) [PMID 28514442, 33961781]; BTF3 (BioGRID) [PMID 33644029]; BUD13 (IntAct/BioGRID) [PMID 28514442]; C1QBP (IntAct/BioGRID) [PMID 28514442, 33961781]; CAND1 (IntAct/BioGRID) [PMID 21145461]; CAPRIN1 (BioGRID) [PMID 35271311]; CAPZB (BioGRID) [PMID 35271311]; CBLL1 (IntAct/BioGRID) [PMID 36266428]; CCDC140 (BioGRID) [PMID 33961781]; CCDC8 (BioGRID) [PMID 24711643]; CCNF (BioGRID) [PMID 33729478, 36114006]; CD4 (IntAct/BioGRID) [PMID 15047060]; CDK2 (BioGRID) [PMID 21319273]; CDK7 (BioGRID) [PMID 36042349]; CDK9 (BioGRID) [PMID 26209609]; CDKN1A (IntAct/BioGRID) [PMID 21988832]; CEBPZ (IntAct/BioGRID) [PMID 28514442, 33961781].
RPL18 interacts with CENPC (IntAct/BioGRID) [PMID 28514442, 33961781]; CENPQ (IntAct/BioGRID) [PMID 26496610]; CEP192 (IntAct) [PMID 35709258]; CEP250 (BioGRID) [PMID 23443559]; CEP63 (IntAct) [PMID 35709258]; CFTR (IntAct) [PMID 29924966, 36012204]; CHD3 (BioGRID) [PMID 28977666]; CHD4 (BioGRID) [PMID 28977666]; CHMP4B (BioGRID) [PMID 31586073]; CHMP4C (BioGRID) [PMID 31586073]; CIT (BioGRID) [PMID 31586073]; CNBP (IntAct/BioGRID) [PMID 28514442, 33961781]; COP1 (BioGRID) [PMID 37689310]; COPS5 (IntAct/BioGRID) [PMID 21145461]; COPS6 (IntAct/BioGRID) [PMID 21145461]; CRY1 (IntAct) [PMID 23133559]; CTBP1 (IntAct) [PMID 31041561]; CTCF (BioGRID) [PMID 35271311]; CTNNB1 (BioGRID) [PMID 27684187]; CUL1 (IntAct/BioGRID) [PMID 21145461]; CUL2 (IntAct/BioGRID) [PMID 21145461]; CUL3 (IntAct/BioGRID) [PMID 21145461, 35563538]; CUL4B (IntAct/BioGRID) [PMID 21145461]; CUL5 (IntAct/BioGRID) [PMID 21145461]; CUL7 (BioGRID) [PMID 24711643].
RPL18 interacts with CYLD (BioGRID) [PMID 27591049]; DCAF1 (IntAct/BioGRID) [PMID 28514442, 33961781]; DCAF4 (BioGRID) [PMID 37689310]; DCUN1D1 (IntAct/BioGRID) [PMID 21145461]; DDA1 (BioGRID) [PMID 33961781, 37689310]; DDRGK1 (BioGRID) [PMID 32807901]; DDX10 (IntAct/BioGRID) [PMID 28514442, 33961781]; DDX18 (IntAct/BioGRID) [PMID 28514442]; DDX21 (BioGRID) [PMID 33961781]; DDX24 (IntAct/BioGRID) [PMID 28514442, 33961781, 35864588]; DDX27 (IntAct/BioGRID) [PMID 28514442, 33961781]; DDX39B (BioGRID) [PMID 27684187]; DDX3X (IntAct) [PMID 15047060]; DDX5 (IntAct) [PMID 15047060]; DDX51 (IntAct/BioGRID) [PMID 28514442, 33961781]; DDX52 (IntAct/BioGRID) [PMID 28514442]; DDX54 (IntAct/BioGRID) [PMID 28514442, 33961781]; DDX56 (IntAct/BioGRID) [PMID 28514442]; DDX6 (BioGRID) [PMID 35271311]; DHRS2 (IntAct) [PMID 15047060]; DHX30 (IntAct/BioGRID) [PMID 28514442]; DKC1 (IntAct/BioGRID) [PMID 28514442, 33961781]; DNAJB7 (BioGRID) [PMID 33957083]; DNAJC1 (BioGRID) [PMID 33957083]; DNAJC15 (BioGRID) [PMID 33957083].
RPL18 interacts with DNAJC16 (BioGRID) [PMID 33957083]; DNAJC19 (BioGRID) [PMID 33957083]; DNAJC2 (BioGRID) [PMID 33957083, 35271311]; DNAJC21 (BioGRID) [PMID 33957083]; DNAJC25 (BioGRID) [PMID 33957083]; DNAJC28 (BioGRID) [PMID 33957083]; DOT1L (BioGRID) [PMID 35850772]; DRG1 (BioGRID) [PMID 33957083, 35271311]; DUX4 (IntAct/BioGRID) [PMID 26816005]; DYRK2 (BioGRID) [PMID 19287380]; E2F1 (BIND) [PMID 12808131]; EBNA1BP2 (IntAct/BioGRID) [PMID 28514442, 33961781]; ECT2 (BioGRID) [PMID 31586073]; EED (BioGRID) [PMID 24457600]; EEF1A1 (BioGRID) [PMID 22939629]; EEF1B2 (IntAct) [PMID 15047060]; EEF1D (BioGRID) [PMID 22939629]; EEF1E1 (BioGRID) [PMID 22863883]; EEF2 (BioGRID) [PMID 22939629]; EFTUD2 (BioGRID) [PMID 28515276]; EIF2AK2 (BioGRID) [PMID 9891046]; EIF2S3 (BioGRID) [PMID 35271311]; EIF3B (IntAct) [PMID 15047060]; EIF3C (IntAct) [PMID 15047060]; EIF3D (IntAct) [PMID 15047060].
RPL18 interacts with EIF3E (IntAct) [PMID 15047060]; EIF3I (IntAct) [PMID 15047060]; EIF3K (IntAct) [PMID 15047060]; EIF3M (IntAct) [PMID 15047060]; EIF4A2 (IntAct) [PMID 15047060]; EIF4A3 (IntAct/BioGRID) [PMID 23084401]; EIF4B (BioGRID) [PMID 29228324]; EMC9 (BioGRID) [PMID 35271311]; ENO1 (IntAct) [PMID 15047060]; ENY2 (BioGRID) [PMID 35271311]; EPHA1 (IntAct/BioGRID) [PMID 35384245]; ESR1 (IntAct/BioGRID) [PMID 20308691, 21182205]; EZH2 (BioGRID) [PMID 36517590]; FAM90A1 (IntAct) [PMID 35016035]; FANCA (BioGRID) [PMID 14499622]; FANCC (BioGRID) [PMID 14499622]; FANCD2 (BioGRID) [PMID 31180492]; FARSB (IntAct) [PMID 15047060]; FAU (IntAct/BioGRID) [PMID 22863883, 25901680, 29143818]; FBL (IntAct/BioGRID) [PMID 22939629, 29568061]; FBXO6 (BioGRID) [PMID 22268729]; FBXW7 (BioGRID) [PMID 33658012]; FCF1 (IntAct/BioGRID) [PMID 28514442]; FGF11 (BioGRID) [PMID 28027390]; FGF13 (BioGRID) [PMID 33961781].
RPL18 interacts with FN1 (BioGRID) [PMID 19738201]; FNTA (IntAct/BioGRID) [PMID 28514442, 33961781]; FNTB (IntAct/BioGRID) [PMID 28514442, 33961781]; FOLR1 (BioGRID) [PMID 34185411]; FOXO1 (BioGRID) [PMID 36964488]; FTSJ3 (IntAct/BioGRID) [PMID 28514442, 33961781]; FUS (IntAct/BioGRID) [PMID 25192599, 27460707]; FZR1 (BioGRID) [PMID 33306668]; G3BP1 (BioGRID) [PMID 35271311]; G3BP2 (IntAct/BioGRID) [PMID 34901782, 35271311]; GABARAP (IntAct) [PMID 20562859]; GABARAPL1 (IntAct) [PMID 20562859]; GABARAPL2 (IntAct) [PMID 20562859]; GAPDH (IntAct) [PMID 15047060]; GNAI2 (IntAct) [PMID 15047060]; GNL2 (IntAct/BioGRID) [PMID 28514442, 33961781]; GNL3 (IntAct/BioGRID) [PMID 28514442]; GRB2 (IntAct) [PMID 12577067]; GRB7 (IntAct/BioGRID) [PMID 31980649]; GRSF1 (BioGRID) [PMID 32877691]; GRWD1 (BioGRID) [PMID 29991511]; GSK3A (BioGRID) [PMID 27684187]; GTPBP4 (IntAct/BioGRID) [PMID 28514442, 33961781]; H1-4 (BioGRID) [PMID 33961781]; H1-5 (BioGRID) [PMID 33961781].
RPL18 interacts with H2AB2 (BioGRID) [PMID 33961781]; H2AB3 (BioGRID) [PMID 33961781]; H2AC7 (BioGRID) [PMID 22939629]; H2BC10 (IntAct) [PMID 15047060]; H2BC4 (IntAct) [PMID 15047060]; H2BC6 (IntAct) [PMID 15047060]; H2BC7 (IntAct) [PMID 15047060]; H2BC8 (IntAct) [PMID 15047060]; H4C1 (BioGRID) [PMID 30804502]; H4C11 (BioGRID) [PMID 30804502]; H4C12 (BioGRID) [PMID 30804502]; H4C13 (BioGRID) [PMID 30804502]; H4C14 (BioGRID) [PMID 30804502]; H4C15 (BioGRID) [PMID 30804502]; H4C16 (BioGRID) [PMID 30804502]; H4C2 (BioGRID) [PMID 30804502]; H4C3 (BioGRID) [PMID 30804502]; H4C4 (BioGRID) [PMID 30804502]; H4C5 (BioGRID) [PMID 30804502]; H4C6 (BioGRID) [PMID 30804502]; H4C8 (BioGRID) [PMID 30804502]; H4C9 (BioGRID) [PMID 30804502]; HBP1 (BioGRID) [PMID 29911972]; HDAC2 (BioGRID) [PMID 30737378]; HDAC6 (BioGRID) [PMID 35676659].
RPL18 interacts with HERC5 (IntAct/BioGRID) [PMID 28514442, 33961781]; HMGB1 (IntAct/BioGRID) [PMID 29721183]; HNF1B (BioGRID) [PMID 27684187]; HNF4A (BIND) [PMID 14988562]; HNRNPA1 (IntAct) [PMID 15047060]; HNRNPA2B1 (IntAct) [PMID 15047060]; HNRNPD (IntAct) [PMID 15047060]; HNRNPH1 (IntAct) [PMID 15047060]; HNRNPM (BioGRID) [PMID 22939629]; HNRNPU (IntAct/BioGRID) [PMID 22939629, 26344197, 26496610]; HNRNPUL2 (BioGRID) [PMID 26344197]; HP1BP3 (BioGRID) [PMID 33961781]; HSF1 (BioGRID) [PMID 36339263]; HSP90AA1 (IntAct) [PMID 15047060]; HSP90AA5P (BioGRID) [PMID 22939629]; HSP90AB1 (IntAct) [PMID 15047060]; HSPA5 (BioGRID) [PMID 36042349]; HSPA8 (IntAct/BioGRID) [PMID 15047060, 32687490]; HSPD1 (IntAct) [PMID 15047060]; HTT (IntAct) [PMID 32814053]; HUWE1 (BioGRID) [PMID 25147182]; IARS1 (BioGRID) [PMID 22863883]; ICAM1 (BioGRID) [PMID 23463506]; IGF2BP3 (BioGRID) [PMID 35031058]; IGSF8 (BioGRID) [PMID 23463506].
RPL18 interacts with IL17B (BioGRID) [PMID 33961781]; IL7R (BioGRID) [PMID 23151878]; ILF2 (BioGRID) [PMID 22939629]; ILF3 (BioGRID) [PMID 22939629, 33961781, 35271311]; INAVA (IntAct/BioGRID) [PMID 29420262]; INO80B (BioGRID) [PMID 28561026]; IPO7 (BioGRID) [PMID 33961781]; IQGAP1 (BioGRID) [PMID 27684187]; ITFG1 (BioGRID) [PMID 25437307]; ITGA4 (BioGRID) [PMID 22623428]; JUN (IntAct) [PMID 25609649]; KCNK3 (IntAct) [PMID 36012204]; KDF1 (BioGRID) [PMID 32239614]; KIF14 (BioGRID) [PMID 31586073]; KIF20A (BioGRID) [PMID 31586073]; KIF23 (BioGRID) [PMID 31586073]; KIN (BioGRID) [PMID 24140279]; KPNB1 (IntAct) [PMID 15047060]; KRAS (BioGRID) [PMID 27684187]; L1TD1 (IntAct) [PMID 25702638]; LARP7 (BioGRID) [PMID 29845934]; LCK (IntAct) [PMID 15047060]; LGALS9 (BioGRID) [PMID 31995728]; LIN28A (BioGRID) [PMID 33961781]; LOXL2 (BioGRID) [PMID 31409639].
RPL18 interacts with LRPPRC (IntAct) [PMID 15047060]; LRRC59 (BioGRID) [PMID 32788342]; LRRK2 (IntAct) [PMID 31046837]; LUC7L2 (BioGRID) [PMID 34907164]; LYAR (BioGRID) [PMID 33961781]; MAFB (BioGRID) [PMID 31822558]; MAGEB2 (BioGRID) [PMID 33961781]; MAGOH (IntAct/BioGRID) [PMID 23084401]; MAP1B (BioGRID) [PMID 35777956]; MAP1LC3A (IntAct) [PMID 20562859]; MAP1LC3B (BioGRID) [PMID 31006538]; MAP3K1 (IntAct) [PMID 14743216]; MAP3K14 (IntAct/BioGRID) [PMID 14743216, 31980649]; MAPT (IntAct) [PMID 26269332, 35063084]; MATR3 (BioGRID) [PMID 29511296]; MAX (BIND) [PMID 12808131]; MCM2 (BioGRID) [PMID 25963833]; MDM2 (BioGRID) [PMID 33961781]; MECP2 (IntAct/BioGRID) [PMID 28514442, 33961781]; MEN1 (BioGRID) [PMID 35850772]; MEPCE (BioGRID) [PMID 29845934]; METAP2 (BioGRID) [PMID 35271311]; METTL14 (IntAct/BioGRID) [PMID 29507755]; MICALL2 (BioGRID) [PMID 36307841]; MKI67 (IntAct/BioGRID) [PMID 26949251].
RPL18 interacts with MME (IntAct) [PMID 15047060]; MRPL12 (BioGRID) [PMID 22939629]; MRPL13 (IntAct/BioGRID) [PMID 28514442]; MRPL16 (IntAct/BioGRID) [PMID 28514442, 33961781]; MRPL17 (IntAct/BioGRID) [PMID 28514442]; MRPL20 (IntAct/BioGRID) [PMID 28514442, 33961781]; MRPL24 (IntAct/BioGRID) [PMID 28514442]; MRPL27 (IntAct/BioGRID) [PMID 28514442]; MRPL28 (IntAct/BioGRID) [PMID 28514442, 33961781]; MRPL3 (IntAct/BioGRID) [PMID 28514442]; MRPL32 (IntAct/BioGRID) [PMID 28514442]; MRPL47 (IntAct/BioGRID) [PMID 28514442]; MRPL48 (IntAct/BioGRID) [PMID 28514442]; MRPL51 (IntAct/BioGRID) [PMID 28514442]; MRPL9 (BioGRID) [PMID 33961781]; MRPS10 (IntAct/BioGRID) [PMID 28514442, 33961781]; MRPS18C (IntAct/BioGRID) [PMID 28514442, 33961781]; MRPS24 (BioGRID) [PMID 33961781]; MRPS31 (IntAct/BioGRID) [PMID 28514442]; MRPS33 (IntAct/BioGRID) [PMID 28514442, 33961781]; MRPS35 (IntAct/BioGRID) [PMID 28514442]; MRPS5 (IntAct/BioGRID) [PMID 28514442]; MRPS9 (IntAct/BioGRID) [PMID 28514442, 33961781]; MTDH (IntAct/BioGRID) [PMID 34591612]; MYBBP1A (IntAct/BioGRID) [PMID 22939629, 28514442, 33961781].
RPL18 interacts with MYC (BIND/BioGRID) [PMID 12808131, 29467282, 35013218, 36424410]; MYCN (BioGRID) [PMID 35013218]; MYL12A (IntAct/BioGRID) [PMID 15047060, 22939629]; MYL6 (IntAct) [PMID 15047060]; NAA40 (BioGRID) [PMID 33916271]; NAP1L1 (IntAct/BioGRID) [PMID 28514442, 33961781]; NAP1L4 (IntAct/BioGRID) [PMID 28514442, 33961781]; NCAPD3 (IntAct) [PMID 29028794]; NCAPH (BioGRID) [PMID 35271311]; NCBP3 (IntAct) [PMID 32960270]; NCL (IntAct/BioGRID) [PMID 15047060, 22939629, 27049334]; NDN (BioGRID) [PMID 32529326]; NEDD8 (IntAct) [PMID 18274552]; NEPRO (IntAct/BioGRID) [PMID 28514442]; NF2 (BioGRID) [PMID 26549023]; NFKB2 (IntAct) [PMID 14743216]; NFX1 (BioGRID) [PMID 31059266]; NIFK (BioGRID) [PMID 22939629]; NINL (BioGRID) [PMID 26485645]; NLE1 (IntAct/BioGRID) [PMID 28514442, 33961781]; NLRP7 (BioGRID) [PMID 33838681]; NOC2L (IntAct/BioGRID) [PMID 28514442, 33961781]; NOC3L (IntAct/BioGRID) [PMID 28514442, 33961781]; NOL8 (IntAct/BioGRID) [PMID 28514442, 33961781]; NOP2 (IntAct/BioGRID) [PMID 22939629, 28514442, 33961781].
RPL18 interacts with NOP56 (IntAct/BioGRID) [PMID 12777385, 22939629, 28514442]; NPM1 (IntAct/BioGRID) [PMID 15047060, 26496610, 33961781]; NPM3 (BioGRID) [PMID 33961781]; NR2C2 (BioGRID) [PMID 30463901]; NSA2 (IntAct/BioGRID) [PMID 28514442]; NSUN4 (IntAct/BioGRID) [PMID 28514442, 33961781]; NTRK1 (BioGRID) [PMID 25921289]; NUDCD2 (BioGRID) [PMID 32665550]; NUDT21 (BioGRID) [PMID 22863883]; NUP43 (BioGRID) [PMID 37689310]; NVL (BioGRID) [PMID 33961781]; OBSL1 (BioGRID) [PMID 24711643]; OTUD6B (BioGRID) [PMID 36059274]; PA2G4 (IntAct/BioGRID) [PMID 15064750, 19946338, 33479117]; PABPC1 (BioGRID) [PMID 26344197]; PABPC4 (BioGRID) [PMID 26344197]; PAFAH1B1 (BioGRID) [PMID 37689310]; PAK1IP1 (IntAct/BioGRID) [PMID 28514442]; PAK4 (IntAct) [PMID 29100370]; PAN2 (BioGRID) [PMID 23398456]; PATZ1 (BioGRID) [PMID 33961781]; PCBP1 (BioGRID) [PMID 27684187]; PDCD11 (IntAct/BioGRID) [PMID 28514442, 33961781]; PDZD8 (BioGRID) [PMID 35271311]; PHB1 (IntAct/BioGRID) [PMID 15047060, 27025967].
RPL18 interacts with PIH1D1 (BioGRID) [PMID 28515276]; PINK1 (BioGRID) [PMID 31300519]; PLEKHA4 (BioGRID) [PMID 31091453]; POC5 (IntAct) [PMID 35709258]; PPAN (IntAct/BioGRID) [PMID 28514442]; PPIE (BioGRID) [PMID 27684187]; PPP1CC (BioGRID) [PMID 30344098]; PRC1 (BioGRID) [PMID 31586073]; PRKD1 (IntAct/BioGRID) [PMID 31980649]; PRKN (BioGRID) [PMID 32929329, 35256949, 35509820]; PRKRA (BioGRID) [PMID 33961781]; PRMT1 (BioGRID) [PMID 34728620]; PRPF8 (BioGRID) [PMID 28515276]; PSPC1 (BioGRID) [PMID 35271311]; PTGES3 (BioGRID) [PMID 22939629]; PTPN6 (IntAct/BioGRID) [PMID 31980649]; PUM3 (IntAct/BioGRID) [PMID 28514442, 33961781]; PURG (BioGRID) [PMID 33961781]; RAB5A (IntAct/BioGRID) [PMID 31980649]; RACK1 (IntAct/BioGRID) [PMID 15047060, 25901680, 29143818, 35271311]; RAN (IntAct) [PMID 15047060]; RARA (BioGRID) [PMID 26496610, 33961781]; RBM19 (IntAct/BioGRID) [PMID 28514442, 33961781]; RBM28 (IntAct/BioGRID) [PMID 28514442, 33961781]; RBM34 (IntAct/BioGRID) [PMID 28514442, 33961781].
RPL18 interacts with RBM39 (BioGRID) [PMID 28302793, 35271311]; RBM42 (BioGRID) [PMID 35271311]; RBM4B (BioGRID) [PMID 26186194]; RBM8A (BioGRID) [PMID 35271311]; RBX1 (BioGRID) [PMID 30349055]; RC3H1 (BioGRID) [PMID 26170170, 30209976]; RC3H2 (BioGRID) [PMID 30209976]; RCHY1 (BioGRID) [PMID 34091597]; RECQL4 (BioGRID) [PMID 29229926, 34921745]; RELA (IntAct) [PMID 14743216]; REST (BioGRID) [PMID 27976729]; REXO4 (IntAct/BioGRID) [PMID 28514442, 33961781]; RHOA (BioGRID) [PMID 22939629]; RIGI (BioGRID) [PMID 32513696]; RIN3 (IntAct/BioGRID) [PMID 32552912]; RIOK1 (BioGRID) [PMID 21081503]; RIOX2 (IntAct/BioGRID) [PMID 28514442, 33961781]; RNF113A (BioGRID) [PMID 35819319]; RNF4 (BioGRID) [PMID 29180619]; RPA1 (BioGRID) [PMID 24332808]; RPA2 (BioGRID) [PMID 24332808]; RPA3 (BioGRID) [PMID 24332808]; RPF1 (BioGRID) [PMID 33961781]; RPF2 (IntAct/BioGRID) [PMID 28514442]; RPL10 (IntAct/BioGRID) [PMID 22939629, 26344197, 26496610].
RPL18 interacts with RPL10A (IntAct/BioGRID) [PMID 22939629, 25901680, 26344197, 28514442, 29143818]; RPL10L (IntAct/BioGRID) [PMID 22939629, 25901680, 26344197, 29143818, 33479117]; RPL11 (IntAct/BioGRID) [PMID 15047060, 22939629, 25901680, 26344197, 29143818, 33479117 and 2 more]; RPL12 (BioGRID) [PMID 22939629, 26344197]; RPL13 (IntAct/BioGRID) [PMID 22863883, 22939629, 25901680, 26344197, 29143818, 33479117 and 1 more]; RPL13A (IntAct/BioGRID) [PMID 25901680, 26344197, 29143818, 33479117, 33961781]; RPL14 (IntAct/BioGRID) [PMID 22939629, 25901680, 26344197, 29143818, 33479117, 33961781]; RPL15 (IntAct/BioGRID) [PMID 22939629, 25901680, 26344197, 29143818, 33479117]; RPL17 (IntAct/BioGRID) [PMID 22939629, 25901680, 26344197, 29143818, 33479117]; RPL18A (IntAct/BioGRID) [PMID 22939629, 25901680, 26344197, 28514442, 29143818, 33479117]; RPL19 (IntAct/BioGRID) [PMID 22939629, 25901680, 26344197, 29143818, 33479117, 35271311]; RPL21 (IntAct/BioGRID) [PMID 22939629, 25901680, 26344197, 29143818, 33479117]; RPL22 (IntAct/BioGRID) [PMID 15047060, 22939629, 25901680, 26344197, 29143818, 33479117]; RPL23 (IntAct/BioGRID) [PMID 22939629, 25901680, 26344197, 29143818]; RPL23A (IntAct/BioGRID) [PMID 22863883, 22939629, 25901680, 26344197, 29143818, 33479117]; RPL24 (IntAct/BioGRID) [PMID 22863883, 22939629, 25901680, 26344197, 29143818, 33479117]; RPL26 (IntAct/BioGRID) [PMID 25901680, 26344197, 29143818, 33479117]; RPL26L1 (IntAct/BioGRID) [PMID 26344197, 28514442, 33961781]; RPL27 (IntAct/BioGRID) [PMID 22939629, 25901680, 26344197, 29143818, 33479117]; RPL27A (IntAct/BioGRID) [PMID 22939629, 25901680, 26344197, 29143818, 33479117]; RPL28 (IntAct/BioGRID) [PMID 25901680, 28514442, 29143818, 33479117, 33961781]; RPL29 (IntAct) [PMID 25901680, 29143818, 33479117]; RPL3 (IntAct/BioGRID) [PMID 22939629, 25901680, 26344197, 28514442, 29143818, 33479117 and 1 more]; RPL30 (IntAct/BioGRID) [PMID 22939629, 25901680, 26344197, 28514442, 29143818, 33479117 and 1 more]; RPL31 (IntAct/BioGRID) [PMID 22939629, 25901680, 26344197, 29143818].
RPL18 interacts with RPL32 (IntAct/BioGRID) [PMID 22939629, 25901680, 26344197, 29143818, 33479117]; RPL34 (IntAct/BioGRID) [PMID 25901680, 26344197, 29143818, 33479117]; RPL35 (IntAct/BioGRID) [PMID 22939629, 25901680, 26344197, 29143818, 33479117, 33961781]; RPL35A (IntAct/BioGRID) [PMID 25901680, 26344197, 29143818, 33479117]; RPL36 (IntAct/BioGRID) [PMID 22939629, 25901680, 26344197, 29143818, 33479117, 33961781]; RPL36A (IntAct) [PMID 25901680, 29143818, 33479117]; RPL37 (IntAct) [PMID 25901680, 29143818, 33479117]; RPL37A (IntAct/BioGRID) [PMID 22939629, 25901680, 26344197, 28514442, 29143818, 33479117 and 1 more]; RPL38 (IntAct/BioGRID) [PMID 22939629, 25901680, 26344197, 29143818, 33479117]; RPL39 (IntAct) [PMID 25901680, 29143818, 33479117]; RPL3L (BioGRID) [PMID 26344197]; RPL4 (IntAct/BioGRID) [PMID 22939629, 25901680, 26344197, 29143818, 30021884, 33479117 and 2 more]; RPL41 (IntAct) [PMID 25901680, 29143818]; RPL5 (IntAct/BioGRID) [PMID 22939629, 25901680, 26344197, 29143818, 33479117, 35271311]; RPL6 (IntAct/BioGRID) [PMID 22939629, 25901680, 26344197, 29143818, 33479117]; RPL7 (IntAct/BioGRID) [PMID 15047060, 22939629, 25901680, 26344197, 29143818, 33479117]; RPL7A (IntAct/BioGRID) [PMID 15047060, 22939629, 25901680, 26344197, 29143818, 33479117 and 1 more]; RPL8 (IntAct/BioGRID) [PMID 22939629, 25901680, 26186194, 26344197, 28514442, 29143818 and 2 more]; RPL9 (IntAct/BioGRID) [PMID 22939629, 25901680, 26344197, 29143818, 33479117]; RPL9P7 (IntAct/BioGRID) [PMID 22939629, 25901680, 26344197, 29143818, 33479117]; RPL9P8 (IntAct/BioGRID) [PMID 22939629, 25901680, 26344197, 29143818, 33479117]; RPLP0 (IntAct/BioGRID) [PMID 15047060, 22863883, 22939629, 26344197, 33961781]; RPLP0P6 (BioGRID) [PMID 22939629]; RPLP1 (IntAct/BioGRID) [PMID 15047060, 26344197]; RPLP2 (BioGRID) [PMID 26344197].
RPL18 interacts with RPS10 (IntAct/BioGRID) [PMID 15047060, 25901680, 26344197, 29143818]; RPS10P5 (BioGRID) [PMID 22939629]; RPS11 (IntAct/BioGRID) [PMID 22939629, 25901680, 26344197, 29143818]; RPS12 (IntAct/BioGRID) [PMID 15047060, 22939629, 26344197, 29143818]; RPS13 (IntAct/BioGRID) [PMID 15047060, 22939629, 25901680, 26344197, 29143818]; RPS14 (IntAct/BioGRID) [PMID 22939629, 25901680, 26344197, 29143818]; RPS15 (IntAct/BioGRID) [PMID 25901680, 26344197, 29143818]; RPS15A (IntAct/BioGRID) [PMID 22939629, 25901680, 26344197, 29143818]; RPS16 (IntAct/BioGRID) [PMID 22939629, 25901680, 26344197, 29143818, 35271311]; RPS17 (IntAct/BioGRID) [PMID 22939629, 25901680, 29143818]; RPS18 (IntAct/BioGRID) [PMID 15047060, 25901680, 26344197, 29143818]; RPS19 (IntAct/BioGRID) [PMID 15047060, 22939629, 25901680, 26344197, 29143818]; RPS2 (IntAct/BioGRID) [PMID 22939629, 25901680, 26344197, 29143818]; RPS20 (IntAct/BioGRID) [PMID 22939629, 25901680, 26344197, 29143818]; RPS21 (IntAct/BioGRID) [PMID 22939629, 25901680, 29143818]; RPS23 (IntAct/BioGRID) [PMID 22939629, 25901680, 26344197, 29143818]; RPS24 (IntAct/BioGRID) [PMID 15047060, 22939629, 25901680, 29143818]; RPS25 (IntAct/BioGRID) [PMID 22939629, 25901680, 26344197, 29143818]; RPS26 (IntAct/BioGRID) [PMID 22939629, 25901680, 26344197, 29143818]; RPS27 (IntAct/BioGRID) [PMID 25901680, 26344197, 29143818]; RPS27A (IntAct/BioGRID) [PMID 22939629, 25901680, 29143818]; RPS27L (BioGRID) [PMID 22939629]; RPS28 (IntAct/BioGRID) [PMID 22939629, 25901680, 29143818]; RPS29 (IntAct) [PMID 25901680, 29143818]; RPS3 (IntAct/BioGRID) [PMID 22939629, 25901680, 26344197, 29143818].
RPL18 interacts with RPS3A (IntAct/BioGRID) [PMID 15047060, 22939629, 25901680, 26344197, 29143818, 33961781]; RPS4X (IntAct/BioGRID) [PMID 15047060, 22939629, 25901680, 26344197, 29143818]; RPS5 (IntAct/BioGRID) [PMID 22939629, 25901680, 26344197, 29143818]; RPS6 (IntAct/BioGRID) [PMID 22939629, 25901680, 26344197, 29143818, 29568061]; RPS6KB2 (BioGRID) [PMID 30320934]; RPS7 (IntAct/BioGRID) [PMID 15047060, 22939629, 25901680, 26344197, 29143818]; RPS8 (IntAct/BioGRID) [PMID 15047060, 22939629, 25901680, 26344197, 29143818]; RPS9 (IntAct/BioGRID) [PMID 15047060, 22939629, 25901680, 26344197, 29143818]; RPSA (IntAct/BioGRID) [PMID 15047060, 22939629, 25901680, 26344197, 29143818]; RRP1 (IntAct/BioGRID) [PMID 28514442]; RRP1B (IntAct) [PMID 20926688]; RRP7A (IntAct/BioGRID) [PMID 28514442]; RRP8 (IntAct/BioGRID) [PMID 28514442, 33961781]; RRP9 (BioGRID) [PMID 33961781]; RRS1 (IntAct/BioGRID) [PMID 28514442, 33961781]; RSL1D1 (BioGRID) [PMID 33961781]; RUFY1 (BioGRID) [PMID 36282215]; S100A9 (IntAct) [PMID 28152021]; SART3 (BioGRID) [PMID 33961781]; SBDS (BioGRID) [PMID 19602484]; SEC61B (BioGRID) [PMID 35271311]; SEC63 (BioGRID) [PMID 33957083]; SFN (BioGRID) [PMID 17361185]; SIRT6 (BioGRID) [PMID 34244565]; SKI (BioGRID) [PMID 25670202].
RPL18 interacts with SLC25A5 (BioGRID) [PMID 22939629]; SNAI1 (BioGRID) [PMID 29331416]; SNIP1 (BioGRID) [PMID 30404004]; SNRNP70 (BioGRID) [PMID 29802200]; SNU13 (BioGRID) [PMID 22939629]; SOX2 (BioGRID) [PMID 21280222]; SPPL3 (BioGRID) [PMID 33961781]; SPRTN (BioGRID) [PMID 33567341]; SPTY2D1 (IntAct/BioGRID) [PMID 28514442, 33961781]; SRP19 (BioGRID) [PMID 35271311]; SRP68 (BioGRID) [PMID 35271311]; SRP72 (BioGRID) [PMID 35271311]; SRP9 (BioGRID) [PMID 35271311]; SRSF5 (BioGRID) [PMID 33961781]; SRSF6 (BioGRID) [PMID 33961781]; SSRP1 (IntAct) [PMID 15047060]; STAU1 (BioGRID) [PMID 23125841]; STRN4 (IntAct/BioGRID) [PMID 30021884]; SURF6 (BioGRID) [PMID 33961781]; TAF1 (BIND) [PMID 12808131]; TFCP2 (BioGRID) [PMID 31501420]; TJP2 (IntAct/BioGRID) [PMID 30021884]; TLE2 (BioGRID) [PMID 37689310]; TNFAIP8L1 (BioGRID) [PMID 35152003]; TNPO1 (IntAct) [PMID 15047060].
RPL18 interacts with TOMM70 (IntAct) [PMID 36217030]; TOP2A (BioGRID) [PMID 35271311]; TP53 (BioGRID) [PMID 23443559, 32807901]; TPT1 (IntAct) [PMID 27607350]; TRIM23 (BioGRID) [PMID 35844135]; TRIM25 (BioGRID) [PMID 29117863]; TRIM31 (BioGRID) [PMID 34650049]; TRIM37 (BioGRID) [PMID 32908313]; TRIM67 (BioGRID) [PMID 36215168]; TRIP4 (BioGRID) [PMID 27684187]; TTC19 (IntAct/BioGRID) [PMID 28514442, 33961781]; TUBA1A (IntAct) [PMID 15047060]; TUBA1B (BioGRID) [PMID 22939629]; TUBB (IntAct) [PMID 15047060]; U2AF2 (BioGRID) [PMID 22939629]; UBA52 (IntAct) [PMID 25901680, 29143818, 33479117]; UBB (IntAct) [PMID 15047060]; UBE2O (IntAct/BioGRID) [PMID 28514442, 33961781]; UBL4A (BioGRID) [PMID 23246001]; UBQLN2 (BioGRID) [PMID 30442662]; UFL1 (BioGRID) [PMID 32807901]; URB1 (IntAct/BioGRID) [PMID 28514442, 33961781]; USP14 (BioGRID) [PMID 30425250]; USP15 (BioGRID) [PMID 33378683]; UTP23 (BioGRID) [PMID 33961781].
RPL18 interacts with UTP3 (IntAct/BioGRID) [PMID 28514442]; VCAM1 (IntAct/BioGRID) [PMID 19738201, 22623428]; VCP (BioGRID) [PMID 35562734]; VDAC1 (IntAct) [PMID 15047060]; VDAC2 (IntAct) [PMID 15047060]; VDAC3 (IntAct) [PMID 15047060]; VIM (IntAct) [PMID 15047060]; VRK1 (BioGRID) [PMID 28927264]; WDR5 (BioGRID) [PMID 33022573]; WWP2 (BioGRID) [PMID 31048545]; XPO1 (BioGRID) [PMID 26673895]; YAP1 (BioGRID) [PMID 25796446, 27684187, 31501420]; YBX1 (IntAct) [PMID 15047060]; ZBTB1 (BioGRID) [PMID 24657165]; ZBTB47 (BioGRID) [PMID 33961781]; ZC3H10 (IntAct/BioGRID) [PMID 28514442, 33961781]; ZC3H18 (IntAct/BioGRID) [PMID 29298432]; ZC3HAV1 (IntAct/BioGRID) [PMID 28514442, 33961781]; ZNF22 (IntAct/BioGRID) [PMID 28514442, 33961781]; ZNF346 (BioGRID) [PMID 33961781]; ZNF48 (BioGRID) [PMID 33961781]; ZNF512 (IntAct/BioGRID) [PMID 28514442, 33961781]; ZNF644 (IntAct/BioGRID) [PMID 28514442, 33961781]; ZNF668 (BioGRID) [PMID 33961781]; ZNF746 (BioGRID) [PMID 25315684].
RPL18 interacts with ZNF770 (BioGRID) [PMID 33961781]; ZNF771 (IntAct/BioGRID) [PMID 28514442]; ZRANB1 (BioGRID) [PMID 35944360].
RPL18 is in a complex with ACTA2 (CORUM) [PMID 12777385]; ACTG2 (CORUM) [PMID 12777385]; BRIX1 (CORUM) [PMID 12777385]; DDX21 (CORUM) [PMID 12777385]; DHX9 (CORUM) [PMID 12777385]; EBNA1BP2 (CORUM) [PMID 12777385]; EEF1A1 (CORUM) [PMID 12777385]; EEF2 (CORUM) [PMID 12777385]; FAU (CORUM) [PMID 14681386]; FBL (CORUM) [PMID 12777385]; GNL3 (CORUM) [PMID 12777385]; H1-10 (CORUM) [PMID 12777385]; H1-3 (CORUM) [PMID 12777385]; H2BC14 (CORUM) [PMID 12777385]; HNRNPA1 (CORUM) [PMID 12777385]; HNRNPM (CORUM) [PMID 12777385]; HNRNPU (CORUM) [PMID 12777385]; IGF2BP1 (CORUM) [PMID 12777385]; ILF2 (CORUM) [PMID 12777385]; ILF3 (CORUM) [PMID 12777385]; LUC7L2 (CORUM) [PMID 12777385]; LYAR (CORUM) [PMID 12777385]; MYBBP1A (CORUM) [PMID 12777385]; NAP1L1 (CORUM) [PMID 12777385]; NCL (CORUM) [PMID 12777385].
RPL18 is in a complex with NOLC1 (CORUM) [PMID 12777385]; NOP56 (CORUM) [PMID 12777385]; NOP58 (CORUM) [PMID 12777385]; NPM1 (CORUM) [PMID 12777385]; PWP1 (CORUM) [PMID 12777385]; RBM28 (CORUM) [PMID 12777385]; RNA28S5 (IntAct) [PMID 14681455, 25901680, 26684695, 30075139, 34081545, 36517592]; RNA5-8S5 (IntAct) [PMID 14681455, 25901680, 26684695, 30075139, 34081545, 36517592]; RNA5S17 (IntAct) [PMID 14681455, 25901680, 26684695, 30075139, 34081545, 36517592]; RPL10 (IntAct/CORUM) [PMID 12777385, 14681386, 14681455, 25901680, 26684695, 30075139 and 2 more]; RPL10A (IntAct/CORUM) [PMID 12777385, 14681386, 14681455, 25901680, 26684695, 30075139 and 2 more]; RPL10L (IntAct) [PMID 14681455, 25901680, 30075139]; RPL11 (IntAct/CORUM) [PMID 12777385, 14681386, 14681455, 25901680, 26684695, 30075139 and 2 more]; RPL12 (IntAct/CORUM) [PMID 12777385, 14681386, 14681455, 25901680, 26684695, 30075139 and 2 more]; RPL13 (IntAct/CORUM) [PMID 12777385, 14681386, 14681455, 25901680, 26684695, 30075139 and 2 more]; RPL13A (IntAct/CORUM) [PMID 12777385, 14681386, 14681455, 25901680, 26684695, 30075139 and 2 more]; RPL14 (IntAct/CORUM) [PMID 12777385, 14681386, 14681455, 25901680, 26684695, 30075139 and 2 more]; RPL15 (IntAct/CORUM) [PMID 12777385, 14681386, 14681455, 25901680, 26684695, 30075139 and 2 more]; RPL17 (IntAct/CORUM) [PMID 12777385, 14681386, 14681455, 25901680, 26684695, 30075139 and 2 more]; RPL18A (IntAct/CORUM) [PMID 12777385, 14681386, 14681455, 25901680, 26684695, 30075139 and 2 more]; RPL19 (IntAct/CORUM) [PMID 12777385, 14681386, 14681455, 25901680, 26684695, 30075139 and 2 more]; RPL21 (IntAct/CORUM) [PMID 12777385, 14681386, 14681455, 25901680, 26684695, 30075139 and 2 more]; RPL22 (CORUM) [PMID 12777385, 14681386]; RPL23 (IntAct/CORUM) [PMID 12777385, 14681386, 14681455, 25901680, 26684695, 30075139 and 2 more]; RPL23A (IntAct/CORUM) [PMID 12777385, 14681386, 14681455, 25901680, 26684695, 30075139 and 2 more].
RPL18 is in a complex with RPL24 (IntAct/CORUM) [PMID 12777385, 14681386, 14681455, 25901680, 26684695, 30075139 and 2 more]; RPL26 (CORUM) [PMID 12777385, 14681386]; RPL27 (IntAct/CORUM) [PMID 12777385, 14681386, 14681455, 25901680, 26684695, 30075139 and 2 more]; RPL27A (IntAct/CORUM) [PMID 12777385, 14681386, 14681455, 25901680, 26684695, 30075139 and 2 more]; RPL28 (IntAct/CORUM) [PMID 12777385, 14681386, 14681455, 25901680, 26684695, 30075139 and 2 more]; RPL29 (IntAct/CORUM) [PMID 12777385, 14681386, 14681455, 25901680, 26684695, 30075139 and 2 more]; RPL3 (IntAct/CORUM) [PMID 12777385, 14681386, 14681455, 25901680, 30075139]; RPL30 (IntAct/CORUM) [PMID 12777385, 14681386, 14681455, 25901680, 26684695, 30075139 and 2 more]; RPL31 (IntAct/CORUM) [PMID 12777385, 14681386, 14681455, 25901680, 26684695, 30075139 and 2 more]; RPL32 (IntAct/CORUM) [PMID 12777385, 14681386, 14681455, 25901680, 26684695, 30075139 and 2 more]; RPL34 (IntAct/CORUM) [PMID 14681386, 14681455, 25901680, 26684695, 30075139, 34081545 and 1 more]; RPL35 (IntAct/CORUM) [PMID 12777385, 14681386, 14681455, 25901680, 26684695, 30075139 and 2 more]; RPL35A (IntAct/CORUM) [PMID 12777385, 14681386, 14681455, 25901680, 26684695, 30075139 and 2 more]; RPL36 (IntAct/CORUM) [PMID 12777385, 14681386, 14681455, 25901680, 26684695, 30075139 and 2 more]; RPL36A (IntAct/CORUM) [PMID 12777385, 14681386, 14681455, 25901680, 26684695, 30075139 and 2 more]; RPL37 (IntAct/CORUM) [PMID 14681386, 14681455, 25901680, 26684695, 30075139, 34081545 and 1 more]; RPL37A (IntAct/CORUM) [PMID 12777385, 14681386, 14681455, 25901680, 26684695, 30075139 and 2 more]; RPL38 (IntAct/CORUM) [PMID 14681386, 14681455, 25901680, 26684695, 30075139, 34081545 and 1 more]; RPL39 (IntAct/CORUM) [PMID 12777385, 14681386, 14681455, 25901680, 26684695, 30075139 and 2 more]; RPL39L (IntAct) [PMID 14681455, 25901680, 30075139]; RPL3L (IntAct) [PMID 14681455, 25901680, 26684695, 30075139, 34081545, 36517592]; RPL4 (IntAct/CORUM) [PMID 12777385, 14681386, 14681455, 25901680, 26684695, 30075139 and 2 more]; RPL41 (IntAct/CORUM) [PMID 14681386, 14681455, 25901680, 26684695, 30075139, 34081545 and 1 more]; RPL5 (IntAct/CORUM) [PMID 12777385, 14681386, 14681455, 25901680, 26684695, 30075139 and 2 more]; RPL6 (IntAct/CORUM) [PMID 12777385, 14681386, 14681455, 25901680, 26684695, 30075139 and 2 more].
RPL18 is in a complex with RPL7 (IntAct/CORUM) [PMID 12777385, 14681386, 14681455, 25901680, 26684695, 30075139 and 2 more]; RPL7A (IntAct/CORUM) [PMID 12777385, 14681386, 14681455, 25901680, 26684695, 30075139 and 2 more]; RPL8 (IntAct/CORUM) [PMID 12777385, 14681386, 14681455, 25901680, 26684695, 30075139 and 2 more]; RPL9 (IntAct/CORUM) [PMID 12777385, 14681386, 14681455, 25901680, 26684695, 30075139 and 2 more]; RPL9P7 (IntAct/CORUM) [PMID 12777385, 14681386, 14681455, 25901680, 26684695, 30075139 and 2 more]; RPL9P8 (IntAct/CORUM) [PMID 12777385, 14681386, 14681455, 25901680, 26684695, 30075139 and 2 more]; RPLP0 (IntAct/CORUM) [PMID 12777385, 14681386, 14681455, 25901680, 26684695, 30075139 and 2 more]; RPLP1 (IntAct/CORUM) [PMID 12777385, 14681386, 14681455, 25901680, 26684695, 30075139 and 2 more]; RPLP2 (IntAct/CORUM) [PMID 12777385, 14681386, 14681455, 25901680, 26684695, 30075139 and 2 more]; RPS10 (CORUM) [PMID 14681386]; RPS11 (CORUM) [PMID 12777385, 14681386]; RPS12 (CORUM) [PMID 12777385, 14681386]; RPS13 (CORUM) [PMID 12777385, 14681386]; RPS14 (CORUM) [PMID 12777385, 14681386]; RPS15 (CORUM) [PMID 12777385, 14681386]; RPS15A (CORUM) [PMID 12777385, 14681386]; RPS16 (CORUM) [PMID 12777385, 14681386]; RPS17 (CORUM) [PMID 12777385, 14681386]; RPS18 (CORUM) [PMID 12777385, 14681386]; RPS19 (CORUM) [PMID 14681386]; RPS2 (CORUM) [PMID 12777385, 14681386]; RPS20 (CORUM) [PMID 14681386]; RPS21 (CORUM) [PMID 14681386]; RPS23 (CORUM) [PMID 12777385, 14681386]; RPS24 (CORUM) [PMID 12777385, 14681386].
RPL18 is in a complex with RPS25 (CORUM) [PMID 14681386]; RPS26 (CORUM) [PMID 14681386]; RPS27 (CORUM) [PMID 14681386]; RPS27A (CORUM) [PMID 14681386]; RPS28 (CORUM) [PMID 14681386]; RPS29 (CORUM) [PMID 12777385, 14681386]; RPS3 (CORUM) [PMID 14681386]; RPS3A (CORUM) [PMID 12777385, 14681386]; RPS4X (CORUM) [PMID 14681386]; RPS4Y1 (CORUM) [PMID 14681386]; RPS5 (CORUM) [PMID 14681386]; RPS6 (CORUM) [PMID 12777385, 14681386]; RPS7 (CORUM) [PMID 12777385, 14681386]; RPS8 (CORUM) [PMID 12777385, 14681386]; RPS9 (CORUM) [PMID 12777385, 14681386]; RPSA (CORUM) [PMID 14681386]; RSL1D1 (CORUM) [PMID 12777385]; SCYL2 (CORUM) [PMID 12777385]; SLC25A5 (CORUM) [PMID 12777385]; SNU13 (CORUM) [PMID 12777385]; SRP14 (CORUM) [PMID 12777385]; SRPK1 (CORUM) [PMID 12777385]; TCOF1 (CORUM) [PMID 12777385]; TOP1 (CORUM) [PMID 12777385]; TUBA1A (CORUM) [PMID 12777385].
RPL18 is in a complex with TUBB1 (CORUM) [PMID 12777385]; TUFM (CORUM) [PMID 12777385]; U2AF1 (CORUM) [PMID 12777385]; U2AF2 (CORUM) [PMID 12777385]; UBA52 (IntAct/CORUM) [PMID 14681386, 14681455, 25901680, 26684695, 30075139, 34081545 and 1 more]; YBX1 (CORUM) [PMID 12777385].